MXD1 (MAX dimerization protein 1)
Homo sapiens, ChEA3 tissue library, other lower GI

Content: genes co-expressed with the factor in samples of this tissue

Co-expressed genes (300):
PTGER4, GK, GCH1, B3GNT5, LRRC66, EPB41L3, TNIK, TDP2, HNF4G, SEMA6D, CLRN3, AQP11, SLC17A4, HHLA2, ABHD3, EPCAM, CTSS, FUCA1, ALDOB, TMCC3, ACOX1, PLS1, LIPA, HSD17B11, BNIP5,
SLC30A10, ABHD6, IRF8, KBTBD11, CYP3A5, CDH17, LY75, ANKS4B, A1CF, GDA, TMEM236, FOLH1, AADAC, TEP1, GPAT3, MGAT4A, JAML, PFKFB2, GIPC2, PBLD, GUCY2C, TLDC2, CAB39, LCT, PLD1,
NPY6RP, RASSF5, GSDMB, TM4SF20, SLC5A1, RBM47, RALGPS1, NR3C2, MTARC2, MEP1A, NR1H4, GNG12, ADTRP, NCOA4, ZZEF1, ENPEP, SOWAHA, TSPAN8, ACE2, PLEKHS1, RNF19B, SLCO2B1, SCP2, NDFIP2, MOGAT2,
CASP1, PLA2G12B, TNFRSF11A, FABP2, GBP3, EMB, CA13, ADGRG7, TMPRSS2, ASAH2, SI, GFI1, IL13RA1, CYP3A4, SDHD, HKDC1, SLC6A4, CYP2C19, DEPDC7, PRKCB, MTTP, MYO5B, ARL4A, ACKR4, RAVER2,
CHPT1, SLC31A1, HECA, ELOVL7, MTMR11, ENTPD5, HTR4, PLCXD2, CCNL1, RBP2, PTPRE, MYO1A, CYP2C18, LRRC19, PLAC8, STX3, SERPINB1, MPP7, LPIN2, TRIM14, OAT, ATP1B3, SLC46A3, SOWAHB, ABCG2,
B3GALT5, GOLIM4, SLC23A1, TDRD7, CRACD, CHP2, SLC36A1, MPP1, CROT, DPYD, CYRIB, MEP1B, VIL1, IDH3A, AFG3L2, ME2, SUSD6, SLC7A9, VDR, SULT2A1, CEBPG, DDC, MYRFL, ATP1B1, EPB41L4B,
CASP3, MRO, SULT1B1, PPP1CC, ATP1A1, RGS2, SUCLG2, PTK2B, NPNT, RNF128, DNASE1, SLC2A2, PPIP5K1, NR1I2, CYTIP, SLC6A19, GBA3, B3GNT7, DSC2, IL10RA, OTC, RGS1, SLC22A23, TRIM10, CCDC68,
BMX, KAT2B, NHSL1, SLC27A2, IFNLR1, FABP1, ADH1B, CHN2, PARP12, SLC26A3, SAR1B, GSKIP, PCYT1A, GPD1, GSTA1, TINAG, ATL2, XK, FRMD3, ETS2, MUC3A, SGMS2, STX7, CEBPE, IYD,
MCL1, PPARGC1B, SYK, CMPK2, PAPSS2, ARHGEF26, CDKN2B, PPP1R16B, CORO2A, GLUD1, KLF3, USH1C, CDS1, LGALS4, PLEKHB2, PON2, NT5C3A, POF1B, ERAP1, SLC20A1, TSPAN3, ARHGAP9, SLC5A12, CLDN23, TRIB1,
PLEKHA7, KRT20, PAQR8, NFKBIZ, RAB11FIP1, PLCL2, CASP7, ATP8B1, C1orf115, CRYBG1, PTPRH, CASP10, UNC93A, BCL2L11, GCSAM, OIT3, FAM47E-STBD1, GATM, ATP6V1B2, C17orf78, SEC24A, SLC25A20, SMLR1, CYP2J2, SEL1L3,
KHK, PPARA, LRRC8D, NPTN, SEMA6A, LYSMD2, SH3BGRL2, ANO6, LIMA1, GPA33, IKZF1, ABCC2, SELENOI, GALNT12, STK17B, SMPDL3A, LPGAT1, PICALM, GCNT4, MYO7B, NET1, ADIPOR2, SBDS, CDR2, CYP2C9,
CAMK2G, TOM1L1, SLMAP, CERK, ABCD3, MYO1D, RIPK1, MTMR4, ADAMDEC1, ABCG8, BLNK, UGCG, CYCSP39, FMO4, MICAL2, PALS1, SFXN3, FDX1, PLN, VPS35, EGLN1, BIN2, PNLIPRP2, GHITM, CCL11
